Organism: Homo sapiens
Source: Probes & Drugs

Targets (29):
- AAK1 (AP2 associated kinase 1): biochemical pActivity 4.86
- ADORA1 (adenosine A1 receptor): biochemical pActivity 4.56
- ADORA3 (adenosine A3 receptor): biochemical pActivity 5.43
- ADRA1A (adrenoceptor alpha 1A): biochemical pActivity 5.88; cellular pActivity 5.75
- ADRA2A (adrenoceptor alpha 2A): biochemical pActivity 4.77
- AURKB (aurora kinase B): cellular pActivity 6.19
- CDK19 (cyclin dependent kinase 19): inhibitor; biochemical pActivity 6.85
- CHRM1 (cholinergic receptor muscarinic 1): biochemical pActivity 6.52; cellular pActivity 6.41
- CHRM2 (cholinergic receptor muscarinic 2): biochemical pActivity 6.3
- CSF1R (colony stimulating factor 1 receptor): inhibitor; biochemical pActivity 7.89; cellular pActivity 7.77; drug target
- DRD1 (dopamine receptor D1): biochemical pActivity 4.98
- DRD3 (dopamine receptor D3): biochemical pActivity 4.99
- FLT1 (fms related receptor tyrosine kinase 1): inhibitor; biochemical pActivity 6.06
- FLT3 (fms related receptor tyrosine kinase 3): inhibitor; biochemical pActivity 6.8; cellular pActivity 6.89
- HTR1A (5-hydroxytryptamine receptor 1A): biochemical pActivity 6.2
- KCNH2 (potassium voltage-gated channel subfamily H member 2): biochemical pActivity 5.07
- KDR (kinase insert domain receptor): inhibitor; biochemical pActivity 6.36
- KIT (KIT proto-oncogene, receptor tyrosine kinase): inhibitor; biochemical pActivity 7.57; cellular pActivity 7.0
- LCK (LCK proto-oncogene, Src family tyrosine kinase): inhibitor; biochemical pActivity 6.07
- NTRK3 (neurotrophic receptor tyrosine kinase 3): inhibitor; biochemical pActivity 6.05
- OPRM1 (opioid receptor mu 1): biochemical pActivity 4.87
- PDGFRA (platelet derived growth factor receptor alpha): biochemical pActivity 8.02
- PDGFRB (platelet derived growth factor receptor beta): inhibitor; biochemical pActivity 7.44
- PGR (progesterone receptor): biochemical pActivity 5.0
- PRKCQ (protein kinase C theta): biochemical pActivity 8.22
- SLC6A2 (solute carrier family 6 member 2): biochemical pActivity 5.4
- SLC6A3 (solute carrier family 6 member 3): biochemical pActivity 5.03
- SLC6A4 (solute carrier family 6 member 4): biochemical pActivity 5.1
- TBXA2R (thromboxane A2 receptor): cellular pActivity 5.07

Compound: pexidartinib
